Organism: Homo sapiens
Source: miEAA, NPInter precursor

microRNAs (2):
- hsa-mir-107
- hsa-mir-196a-2

microRNA set: NONHSAG040057
